# neuroblastoma

Organism: Homo sapiens
Source: Harmonizome dataset GWASdb SNP-Disease Associations
Set type: disease
Association: gene-disease associations by manual GWAS curation
Measurement: genetic association by data aggregation from genome-wide association and other genetic association studies

A neuroblastic tumor characterized by the presence of neuroblastic cells, the absence of ganglion cells, and the absence of a prominent Schwannian stroma formation.. A common neoplasm of early childhood arising from neural crest cells in the sympathetic nervous system, and characterized by diverse clinical behavior, ranging from spontaneous remission to rapid metastatic progression and death. This tumor is the most common intraabdominal malignancy of childhood, but it may also arise from thorax, neck, or rarely occur in the central nervous system. Histologic features include uniform round cells with hyperchromatic nuclei arranged in nests and separated by fibrovascular septa. Neuroblastomas may be associated with the opsoclonus-myoclonus syndrome. (From DeVita et al., Cancer: Principles and Practice of Oncology, 5th ed, pp2099-2101; Curr Opin Oncol 1998 Jan;10(1):43-51)|A common neoplasm of early childhood arising from neural crest cells in the sympathetic nervous system, and characterized by diverse clinical behavior, ranging from spontaneous remission to rapid metastatic progression and death. This tumor is the most common intraabdominal malignancy of childhood, but it may also arise from thorax, neck, or rarely occur in the central nervous system. Histologic features include uniform round cells with hyperchromatic nuclei arranged in nests and separated by fibrovascular septa. Neuroblastomas may be associated with the opsoclonus-myoclonus syndrome (MeSH). (Experimental Factor Ontology, EFO_0000621)

Genes (62):
- BARD1 (BRCA1 associated RING domain 1)
- CASC15 (cancer susceptibility 15)
- LMO1 (LIM domain only 1)
- HACE1 (HECT domain and ankyrin repeat containing E3 ubiquitin protein ligase 1)
- HSD17B12 (hydroxysteroid 17-beta dehydrogenase 12)
- LIN28B (lin-28 RNA binding posttranscriptional regulator B)
- SLC24A3 (solute carrier family 24 member 3)
- RSRC1 (arginine and serine rich coiled-coil 1)
- CPZ (carboxypeptidase Z)
- XPO4 (exportin 4)
- DDX4 (DEAD-box helicase 4)
- IKZF1 (IKAROS family zinc finger 1)
- CALCOCO2 (calcium binding and coiled-coil domain 2)
- IL31RA (interleukin 31 receptor A)
- DNAH7 (dynein axonemal heavy chain 7)
- LRRC69 (leucine rich repeat containing 69)
- TIAM1 (TIAM Rac1 associated GEF 1)
- ABCA12 (ATP binding cassette subfamily A member 12)
- MORC3 (MORC family CW-type zinc finger 3)
- STIM2 (stromal interaction molecule 2)
- SLC39A10 (solute carrier family 39 member 10)
- LRP1B (LDL receptor related protein 1B)
- DRD1 (dopamine receptor D1)
- SPHKAP (SPHK1 interactor, AKAP domain containing)
- JARID2 (jumonji and AT-rich interaction domain containing 2)
- STK4 (serine/threonine kinase 4)
- PEX14 (peroxisomal biogenesis factor 14)
- RPRD2 (regulation of nuclear pre-mRNA domain containing 2)
- NXPH1 (neurexophilin 1)
- SKIC2 (SKI2 subunit of superkiller complex)
- NR5A2 (nuclear receptor subfamily 5 group A member 2)
- PNLIP (pancreatic lipase)
- SLC22A4 (solute carrier family 22 member 4)
- GLCCI1 (glucocorticoid induced 1)
- ATF6 (activating transcription factor 6)
- NRSN1 (neurensin 1)
- NKAIN3 (sodium/potassium transporting ATPase interacting 3)
- UGT1A10 (UDP glucuronosyltransferase family 1 member A10)
- IRF4 (interferon regulatory factor 4)
- TOX (thymocyte selection associated high mobility group box)
- SH3YL1 (SH3 and SYLF domain containing 1)
- ABCC13 (ATP binding cassette subfamily C member 13 (pseudogene))
- SLC67A1-AS (SLC67A1 antisense RNA)
- MAMDC2 (MAM domain containing 2)
- LOC285768
- DDAH1 (dimethylarginine dimethylaminohydrolase 1)
- SDK1 (sidekick cell adhesion molecule 1)
- KCTD10 (potassium channel tetramerization domain containing 10)
- MED13L (mediator complex subunit 13L)
- KCNK10 (potassium two pore domain channel subfamily K member 10)
- MMAB (metabolism of cobalamin associated B)
- SLC38A9 (solute carrier family 38 member 9)
- UBE3B (ubiquitin protein ligase E3B)
- ARHGAP26 (Rho GTPase activating protein 26)
- TTLL6 (tubulin tyrosine ligase like 6)
- SFTA3 (surfactant associated 3)
- DLGAP1 (DLG associated protein 1)
- PLSCR3 (phospholipid scramblase 3)
- MSRA (methionine sulfoxide reductase A)
- EXT1 (exostosin glycosyltransferase 1)
- MVK (mevalonate kinase)
- DGKI (diacylglycerol kinase iota)

Link: http://jjwanglab.org/gwasdb/gwasdb2/gwasdb2/go_trait/DOID:769
